# ZNF14 (zinc finger protein 14)

Organism: Homo sapiens
Source: ChEA3 tissue library, brain
Content: genes co-expressed with the factor in samples of this tissue

Co-expressed genes (300):
FAM8A6P RP13-643D4.1 ZNF883 LRIG3 ZBTB35 ZNF555 ANGPTL7 RP5-882O7.1 LRIF1 TMPOP2 RP11-71H17.1 NT5C2 ZNF41 CH17-472G23.4 TMPRSS11A RP11-146B14.1 GALK2 KIT INHCAP ST6GAL2 RP11-90P5.1 THAP12P9 RP11-38C17.1 CYP2D6 MRPL30P1
TCF4 EFTUD2 ZCCHC2 RP11-548K12.6 ZMYM5 GOLPH3L RGPD3 B3GAT2 NOL11 SLC35A5 SRRD OTUD6B ZNF431 TDRD9 ANKK1 APOM ABHD18 PLIN4 PIAS2 CEP20 ATP13A5 USP3 CTA-313A17.3 RAB11FIP1P1 SH3GL1P1
OR2A9P PRDM7 IAH1 ACSM6 APPL2 EYS WDR88 OR11A1 INTS4P1 AC009302.2 CTD-2301A4.3 OR8B7P AL365202.1 PTEN TG RPL36P19 FANCG RPL21P11 OCLN RBBP4P1 PPP1CB GFPT2 INO80D CXADRP3 NTN5
ANKRD10 MRPL42 EFHC1 MARCKS POGLUT1 RP11-108A14.2 RGPD8 AC008074.5 WDR70 RP11-268I9.1 NOL8P1 SLC5A3 SOX11 NUP155 FRG1DP PDCD10 EEF1B2P3 LRRC37A7P ADGB ZNF750 LYSMD1 CCDC66 TCAM1P ANKRD20A19P FOXI3
SCGB2B2 IRAK1BP1 CHRNG NBPF13P RP11-144C15.1 CFAP69 SUCLG2P4 SLC25A5P4 ARHGAP30 SPATA31C1 PLPPR1 SLC5A1 COPS2 BAG4 GPR141 GTSF1 KIR3DX1 ZNF644 FAM186A RANP2 DZANK1 GPRASP3 NOX5 INTS4P2 RP11-795F19.5
BMS1P2 SCNN1G BTF3L4P2 CASP14 FASLG AASDH PATL2 ANKRD12 TRNT1 SSX1 CTD-2583A14.9 SLX4IP IGHVII-28-2 TMEM182 UBA5 TLK1 HOOK3 PAEP PIK3CG IGDCC4 AC104451.2 ALG6 ZNF573 MORN4 PITPNB
NCF1 EPM2AIP1 RP11-329N22.2 LRPPRC TARDBP DUX4L37 RP11-341D18.6 ZNF716 CTD-3105H18.4 PDE6A SRSF6 PRAP1 ADAM10 CD40 FGD5P1 LILRB4 PMS2P1 RUFY2 ACOT11 ACSM2A ARHGAP15 FAM43A SRSF3 UBE2V2 ZC3HAV1L
TTC6 NECTIN4 ZC3H11D TGFBR1 PRPS2 SPATA32 HTN1 ZNF518B IRF5 NANOGNBP3 GCSAML UHRF2 ASNSD1 BNIP3L SRFBP1 AC027612.3 MIDEAS RP11-79D8.2 SSBP2 HMGB1 CLK1 SPATA6L EFCAB6 MRPS18CP6 AC008565.1
HNRNPH1 RP11-369K16.1 ETNK1 RAB3IP NPIPB6 DMRTA2 NXNL2 NEURL3 TIMCC WNK3 TOGARAM2 AP002962.1 HMGB1P12 RAB38 PMS2P5 RAD52 THYN1 FAM47E MTCO3P21 HYAL4 DCDC1 RP11-386I23.1 KLHL28 RCVRN ZNF783
CNOT6 RIMKLB RGPD2 ATG12 ZNF154 SLC35F1 ANAPC15 LY9 HTRA4 SAR1A REEP3 CHMP4C TRAPPC3L ANKRD20A5P TECRL RPS4XP5 FMO5 ITGB8 HACD3 EML1 OPHN1 TCAF2 PPHLN1 CFAP263 FRMD1
SULT1C5P RASGRP1 SEC14L6 ZDHHC13 AC022182.2 REXO1L1P TEX9 WTAP RP11-745O10.4 CDCA7 ZNF670-ZNF695 GOLGA6L22 RP11-142L4.2 RP11-1109M24.14 RPS29P6 ANKLE1 EFCAB3 TMEM45B INHBB CTD-2266L18.1 RP11-420K10.1 RDH16 MCOLN3 MMS22L DAXX
SOX4 MRPS17P1 RP11-749H20.3 SLC22A16 CASP2 HTR3B POTEC TOB1 NUPR2 PPIL3 CASP10 SPACA7 PIWIL1 WHAMMP3 SPATA1 HAAO ACKR2 MRE11 CNKSR1 CCDC197 ABCA1 PAICS ADH4 FZD3 TMEM39B
